Compounds and their targets, Probes & Drugs
Organism: Homo sapiens

PD229498: TP53 (biochemical pActivity 4.78); MAPT (biochemical pActivity 4.9)
WAY-298739: TP53 (biochemical pActivity 4.8)
PD226438: TP53 (biochemical pActivity 4.8)
PD227506: TP53 (biochemical pActivity 4.8)
PD227734: TP53 (biochemical pActivity 4.8)
PD228352: TP53 (biochemical pActivity 4.8)
PD232054: TP53 (biochemical pActivity 4.8)
PD233354: TP53 (biochemical pActivity 4.8); GAA (biochemical pActivity 5.6); MAPT (biochemical pActivity 5.3)
PD230731: TP53 (biochemical pActivity 4.8); MAPT (biochemical pActivity 4.7)
PD148294: TP53 (biochemical pActivity 4.8); MAPT (biochemical pActivity 5.0)
PD232581: TP53 (biochemical pActivity 4.8); MAPT (biochemical pActivity 5.05); LMNA (biochemical pActivity 4.85)
PD228359: TP53 (biochemical pActivity 4.8); MAPT (biochemical pActivity 5.2); SMN1 (biochemical pActivity 6.2)
PD231341: TP53 (biochemical pActivity 4.8); RORC (biochemical pActivity 4.45); HPGD (biochemical pActivity 5.9)
PD233962: TP53 (biochemical pActivity 4.8); SMN1 (biochemical pActivity 4.75); TGR (biochemical pActivity 4.75)
PD229257: TP53 (biochemical pActivity 4.8); SMN1 (biochemical pActivity 5.0); MAPT (biochemical pActivity 4.9)
PD228573: TP53 (biochemical pActivity 4.8); TGR (biochemical pActivity 5.1); MAPT (biochemical pActivity 5.48)
PD231142: TP53 (biochemical pActivity 4.8); THRB (biochemical pActivity 6.95); TNKS2 (biochemical pActivity 6.23)
PD228353: TP53 (biochemical pActivity 4.8); THRB (biochemical pActivity 8.66); FTL (biochemical pActivity 4.95)
PD227920: TP53 (biochemical pActivity 4.82)
WAY-332064: TP53 (biochemical pActivity 4.82); MAPT (biochemical pActivity 4.45)
PD229977: TP53 (biochemical pActivity 4.82); MAPT (biochemical pActivity 4.7); POLB (biochemical pActivity 6.5)
PD096144: TP53 (biochemical pActivity 4.82); MAPT (biochemical pActivity 5.2); FTL (biochemical pActivity 5.4)
PD230441: TP53 (biochemical pActivity 4.82); TGR (biochemical pActivity 6.3); FTL (biochemical pActivity 4.95)
PD227681: TP53 (biochemical pActivity 4.85)
PD229503: TP53 (biochemical pActivity 4.85)
PD231113: TP53 (biochemical pActivity 4.85)
PD232832: TP53 (biochemical pActivity 4.85); FTL (biochemical pActivity 4.45); LMNA (biochemical pActivity 4.9)
PD232655: TP53 (biochemical pActivity 4.85); FTL (biochemical pActivity 4.85); MAPT (biochemical pActivity 5.1)
PD230210: TP53 (biochemical pActivity 4.85); LMNA (biochemical pActivity 5.4); FTL (biochemical pActivity 4.45)
PD227023: TP53 (biochemical pActivity 4.85); MAPT (biochemical pActivity 4.8)
PD231807: TP53 (biochemical pActivity 4.85); RXFP1 (biochemical pActivity 5.35)
PD229704: TP53 (biochemical pActivity 4.88)
PD226443: TP53 (biochemical pActivity 4.88); LMNA (biochemical pActivity 6.8); MAPT (biochemical pActivity 4.95)
PD230859: TP53 (biochemical pActivity 4.88); MAPT (biochemical pActivity 4.75)
PD231744: TP53 (biochemical pActivity 4.88); MAPT (biochemical pActivity 4.85)
PD231705: TP53 (biochemical pActivity 4.88); MAPT (biochemical pActivity 5.5); TGR (biochemical pActivity 5.05)
PD228880: TP53 (biochemical pActivity 4.88); SMN1 (biochemical pActivity 7.55); MAPT (biochemical pActivity 5.68)
FAZARIBINE: TP53 (biochemical pActivity 4.9)
PD227152: TP53 (biochemical pActivity 4.9)
PD227453: TP53 (biochemical pActivity 4.9)
